Organism: Homo sapiens
Source: DisGeNET, all sources
Class: Laboratory Procedure

Score 0.1 to 0.3 (6):
- BMAL1 (basic helix-loop-helix ARNT like 1)
- HFE (homeostatic iron regulator)
- TF (transferrin)
- FADS2 (fatty acid desaturase 2)
- TMPRSS6 (transmembrane serine protease 6)
- INHCAP (inhibitor of carbonic anhydrase pseudogene)

Disease: Serum transferrin measurement
UMLS: C0428545
